# Tim17 family

Organism: Homo sapiens
Source: HGNC gene groups

References: PMID:27760563.

Members (9):
NDUFA11, PXMP4, ROMO1, TIMM17A, TIMM17B, TIMM22, TIMM23, TIMMDC1, TMEM135

Identifier: HGNC group 1857
